ZNF700 (zinc finger protein 700)
Homo sapiens, TransmiR v3, ChIP-seq

Level 1: binding at a predicted promoter (2):
hsa-mir-1208, hsa-mir-12136

Level 2: binding at a promoter supported by high-throughput data (1):
- hsa-mir-612
